Protein Folding
Homo sapiens, Enrichr library Elsevier Pathway Collection

Set type: genes taking part in a curated pathway
Resource: http://www.transgene.ru/disease-pathways/

Genes (13):
BAG1, CDC37, FKBP4, HSP90AA1, HSP90B1, HSPA14, HSPA1A, HSPA8, HSPBP1, ST13, STUB1, TOMM70, UNC45A
